# Lysophosphatidic Acid LPA5 Signalling

Organism: Homo sapiens
Source: SMPDB, Enrichment Map gene sets

Genes (10):
ADCY1, GNB1, ROCK1, LPAR5, GNG2, GNAS, AKT1, SRF, PLCB1, ITPR1

Identifier: SMP0063757
